GO term: ceramide catabolic process
Species: Sus scrofa
Database: Gene Ontology annotations
Description: The chemical reactions and pathways resulting in the breakdown of ceramides, any N-acetylated sphingoid.
Identifier: GO:0046514
Synonyms: ceramide breakdown; ceramide catabolism; ceramide degradation
Parent terms: is a ceramide metabolic process; is a sphingolipid catabolic process
Child terms with annotated genes: ganglioside catabolic process (8); glycosylceramide catabolic process (4)
Aspect: biological process
Evidence codes: IBA biological aspect of ancestor; IEA electronic annotation

Genes annotated directly (4):
- ACER1 (alkaline ceramidase 1): involved in, IBA; IEA
- ACER2 (alkaline ceramidase 2): involved in, IBA; IEA
- ASAH1 (N-acylsphingosine amidohydrolase 1): involved in, IEA
- ASAH2 (N-acylsphingosine amidohydrolase 2): involved in, IEA

Further genes annotated to more specific terms (12):
NEU3, NEU2, HEXB, GM2A, HEXA, GBA1, GBA3, NEU4, GALC, GBA2, GLB1, NEU1
